Organism: Mus musculus
Source: TFLink, small-scale evidence

Targets (1):
- Gal3st1 (galactose-3-O-sulfotransferase 1): chromatin immunoprecipitation assay, inferred by curator [GTRD, TRRUST]; PMID 29087512, 20231363, 27924024

Transcription factor: Ctcfl (CCCTC-binding factor like)
